GO term: positive regulation of platelet formation
Species: Gallus gallus
Database: Gene Ontology annotations
Description: Any process that activates or increases the frequency, rate or extent of platelet formation.
Identifier: GO:1905221
Synonyms: positive regulation of platelet extrusion; up regulation of platelet extrusion; up regulation of platelet formation; up-regulation of platelet extrusion; up-regulation of platelet formation; upregulation of platelet extrusion
Parent terms: is a positive regulation of cell morphogenesis; is a positive regulation of myeloid cell differentiation; is a regulation of platelet formation
Regulates: positively regulates platelet formation
Aspect: biological process
Evidence codes: IEA electronic annotation

Genes annotated directly (1):
- PRKDC (protein kinase, DNA-activated, catalytic polypeptide): involved in, IEA
